# PMC4431731-pgen.1005211.s002.xlsx-ERG HAPLOINSUFFICIENCY-Unnamed 11 ERG

Organism: Homo sapiens
Source: Enrichr library Rummagene transcription factors
Set type: gene sets mined from supplementary tables of open-access papers
Resource: https://rummagene.com/

Genes (56):
ABTB3, ACOD1, ARG2, ARHGAP29, ARHGAP6, ARHGEF4, AUTS2, BCAS1, CASP4, CASP5, CAVIN2, CD274, CHST1, COL18A1, CPA3, DENND2B, DTNBP1, F2R, F2RL2, FCER1A, FHL1, GATA2, GBX2, GLUL, GNAZ,
HAGHL, HBP1, HNF4A, HSP90AA1, HSP90AA4P, HSPA12B, IRAG1, ITGA2B, ITGB4, KCNC1, KLHL6, LAT, LTC4S, MMRN1, MPL, MYLK, OTOS, PHLDA2, PPIC, RAP1B, RAP1BL, ROBO3, ROBO4, SCARF1, SLAMF1,
SLC14A1, TAF12, TMEM40, TNF, TREML1, VWF

Study: PMC4431731
